CTD Gene-Disease Associations
Organism: Homo sapiens
Source: Harmonizome
Disease-gene interactions from manually curated literature

USH1C (DEAFNESS, AUTOSOMAL RECESSIVE 18A)
CHIT1, ACE, GBA1, SNCA (Gaucher Disease; A sphingolipidosis characterized by deficiency of the enzyme glucocerebrosidase which results in the accumulation of harmful quantities of the glycolipid glucocerebroside throughout the body, especially within the bone marrow, spleen and liver. (Human Disease Ontology, DOID_1926))
PKLR (Pyruvate Kinase Deficiency of Red Cells)
IFNG, C1QA, MASP2 (Immune Complex Diseases)
GPR143 (NYSTAGMUS 6, CONGENITAL, X-LINKED)
UCHL1 (PARKINSON DISEASE 5, AUTOSOMAL DOMINANT)
CHMP4B (Cataract, posterior polar, 3)
GNE (Myositis, Inclusion Body)
HK1 (HEMOLYTIC ANEMIA, NONSPHEROCYTIC, DUE TO HEXOKINASE DEFICIENCY)
RUNX2 (Cleidocranial Dysplasia; An osteochondrodysplasia that has_material_basis_in mutations in the RUNX2 gene which results_in undeveloped or absent located_in clavicle along with delayed closing of fontanels in the located_in skull. (Human Disease Ontology, DOID_13994))
MRSD (Mental Retardation, Skeletal Dysplasia, and Abducens Palsy)
SYN1 (Mental Retardation, X-Linked 50)
C7 (Complement Component 7 Deficiency; NT MGI. (Human Disease Ontology, DOID_0060300))
ZMPSTE24 (Mandibuloacral dysplasia with type B lipodystrophy)
NECTIN4 (ECTODERMAL DYSPLASIA-SYNDACTYLY SYNDROME 1)
AD15 (Alzheimer Disease 15)
CILK1 (Endocrine-Cerebroosteodysplasia)
LMNA (Muscular Dystrophy, Congenital, Lmna-Related)
ZFYVE26 (Spastic paraplegia 15, autosomal recessive)
LEF1 (Sebaceous Gland Neoplasms)
MRXSAB (Abidi X-linked mental retardation syndrome)
SLC22A4 (Enterovirus Infections)
CACNA2D4 (Retinal Cone Dystrophy 4)
TMEM70, ATPAF2 (MITOCHONDRIAL COMPLEX V (ATP SYNTHASE) DEFICIENCY, NUCLEAR TYPE 1;MC5DN1 MITOCHONDRIAL COMPLEX V (ATP SYNTHASE) DEFICIENCY, ATPAF2 TYPE)
PMS2 (Supratentorial Neoplasms)
DPM3 (Congenital Disorder of Glycosylation, Type Io; Congenital disorder of glycosylation type 1o (CDG-Io) is an extremely rare form of CDG syndrome (see this term) characterized clinically in the single reported case by muscle weakness, waddling gait, and dilated cardiomyopathy. (Orphanet Rare Disease Ontology, Orphanet_263494))
GH1, GNAS, SSTR5, PRL, AIP (Growth Hormone-Secreting Pituitary Adenoma; OMIM mapping confirmed by DO. [SN]. (Human Disease Ontology, DOID_6255))
COL2A1 (Spondyloepiphyseal dysplasia, congenita; OMIM mapping confirmed by DO. [SN]. (Human Disease Ontology, DOID_14789))
CSF3R (Neutrophilia, Hereditary)
MAN2B1 (alpha-Mannosidosis; A lysosomal storage disease that has_material_basis_in deficiency of the alpha-D-manosidase enzyme resulting in the impairment of cell function from a build up of complex sugars derived from glycoproteins in the lysosome. (Human Disease Ontology, DOID_3413))
